# negative regulation of cell cycle phase transition

Organism: Bos taurus
Source: Gene Ontology annotations
Aspect: biological process
Evidence codes: IEA electronic annotation

Any process that stops, prevents or reduces the frequency, rate or extent of cell cycle phase transition.

Genes annotated directly (2):
- APBB2 (amyloid beta precursor protein binding family B member 2): involved in, IEA
- CHEK1 (checkpoint kinase 1): involved in, IEA

Further genes annotated to more specific terms (128):
- A0AAA9SKG6
- A0ACM8Q8X2
- ABRAXAS1 (abraxas 1, BRCA1 A complex subunit)
- ATF2 (activating transcription factor 2)
- ATF5 (activating transcription factor 5)
- ATM (ATM serine/threonine kinase)
- ATR (ATR serine/threonine kinase)
- ATRIP (ATR interacting protein)
- AURKB (aurora kinase B)
- BABAM1 (BRISC and BRCA1 A complex member 1)
- BABAM2 (BRISC and BRCA1 A complex member 2)
- BIRC5 (baculoviral IAP repeat containing 5)
- BLM (BLM RecQ like helicase)
- BRCA1 (BRCA1 DNA repair associated)
- BRCC3 (BRCA1/BRCA2-containing complex subunit 3)
- BRD7 (bromodomain containing 7)
- BUB1 (BUB1 mitotic checkpoint serine/threonine kinase)
- BUB1B (BUB1 mitotic checkpoint serine/threonine kinase B)
- BUB3 (BUB3 mitotic checkpoint protein)
- CCL2 (chemokine (C-C motif) ligand 2)
- CCND1 (cyclin D1)
- CDC5L (cell division cycle 5 like)
- CDC73 (cell division cycle 73)
- CDK1 (cyclin dependent kinase 1)
- CDK2AP2 (cyclin dependent kinase 2 associated protein 2)
- CDK5RAP3 (CDK5 regulatory subunit associated protein 3)
- CDKN1A (cyclin dependent kinase inhibitor 1A)
- CDKN2B (cyclin dependent kinase inhibitor 2B)
- CDKN2D (cyclin dependent kinase inhibitor 2D)
- CDT1 (chromatin licensing and DNA replication factor 1)
- CHEK2 (checkpoint kinase 2)
- CHMP4C (charged multivesicular body protein 4C)
- CLOCK (clock circadian regulator)
- CLSPN (claspin)
- DACT1 (dishevelled binding antagonist of beta catenin 1)
- DCUN1D3 (defective in cullin neddylation 1 domain containing 3)
- DNA2 (DNA replication helicase/nuclease 2)
- DONSON (DNA replication fork stabilization factor DONSON)
- DOT1L (DOT1 like histone lysine methyltransferase)
- DTL (denticleless E3 ubiquitin protein ligase homolog)
- DTX3L (deltex E3 ubiquitin ligase 3L)
- E2F1 (E2F transcription factor 1)
- E2F7 (E2F transcription factor 7)
- EIF2AK4 (eukaryotic translation initiation factor 2 alpha kinase 4)
- ERCC6 (ERCC excision repair 6, chromatin remodeling factor)
- ETAA1 (ETAA1 activator of ATR kinase)
- FANCD2 (FA complementation group D2)
- FBXO5 (F-box protein 5)
- FHL1 (four and a half LIM domains 1)
- FOXN3 (forkhead box N3)
- FZR1 (fizzy and cell division cycle 20 related 1)
- GPNMB (glycoprotein nmb)
- GPR15LG (G protein-coupled receptor 15 ligand)
- GTPBP4 (GTP binding protein 4)
- HASPIN (histone H3 associated protein kinase)
- HEXIM2 (HEXIM P-TEFb complex subunit 2)
- HINFP (histone H4 transcription factor)
- HORMAD1 (HORMA domain containing 1)
- HORMAD2 (HORMA domain containing 2)
- HUS1 (HUS1 checkpoint clamp component)
- INHBA (inhibin subunit beta A)
- INIP (INTS3 and NABP interacting protein)
- INTS3 (integrator complex subunit 3)
- INTS7 (integrator complex subunit 7)
- KANK2 (KN motif and ankyrin repeat domains 2)
- KLF4 (KLF transcription factor 4)
- KNTC1 (kinetochore associated 1)
- LOC101904477 (ZW10 interactor-like)
- LOC780876 (MAD2 mitotic arrest deficient-like 1 (yeast)-like)
- LYN (LYN proto-oncogene, Src family tyrosine kinase)
- MACROH2A1 (macroH2A.1 histone)
- MAD1L1 (mitotic arrest deficient 1 like 1)
- MAP3K20 (mitogen-activated protein kinase kinase kinase 20)
- MDC1 (mediator of DNA damage checkpoint 1)
- MIIP (migration and invasion inhibitory protein)
- MOS (MOS proto-oncogene, serine/threonine kinase)
- MRNIP (MRN complex interacting protein)
- NABP1 (nucleic acid binding protein 1)
- NABP2 (nucleic acid binding protein 2)
- NAE1 (NEDD8 activating enzyme E1 subunit 1)
- NBN (nibrin)
- NEK11 (NIMA related kinase 11)
- NOP53 (NOP53 ribosome biogenesis factor)
- PARP9 (poly(ADP-ribose) polymerase family member 9)
- PDIK1L (PDLIM1 interacting kinase 1 like)
- PKMYT1 (protein kinase, membrane associated tyrosine/threonine 1)
- PLK1 (polo like kinase 1)
- PRPF19 (pre-mRNA processing factor 19)
- RAD1 (RAD1 checkpoint DNA exonuclease)
- RAD17 (RAD17 checkpoint clamp loader component)
- RAD21 (RAD21 cohesin complex component)
- RAD9A (RAD9 checkpoint clamp component A)
- RAD9B (RAD9 checkpoint clamp component B)
- RB1 (RB transcriptional corepressor 1)
- RBL1 (RB transcriptional corepressor like 1)
- RFWD3 (ring finger and WD repeat domain 3)
- RHNO1 (RAD9-HUS1-RAD1 interacting nuclear orphan 1)
- RINT1 (RAD50 interactor 1)
- SDE2 (SDE2 telomere maintenance homolog)
- SPDL1 (spindle apparatus coiled-coil protein 1)
- STK35 (serine/threonine kinase 35)
- STK38 (serine/threonine kinase 38)
- TAOK1 (TAO kinase 1)
- TAOK2 (TAO kinase 2)
- TAOK3 (TAO kinase 3)
- TEX14 (testis expressed 14, intercellular bridge forming factor)
- TICRR (TOPBP1 interacting checkpoint and replication regulator)
- TIMELESS (timeless circadian regulator)
- TIPIN (TIMELESS interacting protein)
- TIPRL (TOR signaling pathway regulator)
- TMSB4 (thymosin beta-4-like)
- TOPBP1 (DNA topoisomerase II binding protein 1)
- TP53BP1 (tumor protein p53 binding protein 1)
- TPR (translocated promoter region, nuclear basket protein)
- TRIM39 (tripartite motif containing 39)
- TRIP13 (thyroid hormone receptor interactor 13)
- TSNAX (translin associated factor X)
- TTK (TTK protein kinase)
- UFL1 (UFM1 specific ligase 1)
- UIMC1 (ubiquitin interaction motif containing 1)
- USP28 (ubiquitin specific peptidase 28)
- VPS4A (vacuolar protein sorting 4 homolog A)
- WAC (WW domain containing adaptor with coiled-coil)
- ZFP36L2 (ZFP36 ring finger protein like 2)
- ZFYVE19 (zinc finger FYVE-type containing 19)
- ZW10 (zw10 kinetochore protein)
- ZWILCH (zwilch kinetochore protein)
- ZWINT (ZW10 interacting kinetochore protein)

Identifier: GO:1901988
Synonyms: down regulation of cell cycle phase transition; down regulation of cell cycle transition; down-regulation of cell cycle phase transition; down-regulation of cell cycle transition; downregulation of cell cycle phase transition; downregulation of cell cycle transition
Parent terms: is a negative regulation of cell cycle process; is a regulation of cell cycle phase transition
Regulates: negatively regulates cell cycle phase transition
Child terms with annotated genes: cell cycle checkpoint signaling (98); negative regulation of mitotic cell cycle phase transition (85); negative regulation of meiotic cell cycle phase transition (5); negative regulation of metaphase/anaphase transition of cell cycle (22); negative regulation of cell cycle G2/M phase transition (48); negative regulation of cell cycle G1/S phase transition (23)
